Organism: Rattus norvegicus
Source: Gene Ontology annotations
Aspect: biological process
Evidence codes: ISO sequence orthology

Genes annotated directly: acts upstream of or within, ISO (8):
Abl1, Ephb6, Fyn, Itgad, Itgal, Itgam, Itgb2, Satb1

Shown not to apply (3):
- Cadm1 (cell adhesion molecule 1): involved in, ISO
- Crtam (cytotoxic and regulatory T cell molecule): involved in, ISO
- Itgax (integrin subunit alpha X): acts upstream of or within, ISO

GO term: activated T cell proliferation
The expansion of a T cell population following activation by an antigenic stimulus.
Identifier: GO:0050798
Synonyms: activated T lymphocyte proliferation; activated T-cell proliferation; activated T-lymphocyte proliferation; proliferation of activated T cells
Parent terms: is a T cell proliferation
